Organism: Drosophila melanogaster
Source: Alliance of Genome Resources curated wild-type expression
Further genes annotated only to more specific terms: 1463

Genes expressed here (5):
- foxo (forkhead box, sub-group O): (embryonic stage 12, RNA in situ) PMID:14745961; (dorsal closure stage, RNA in situ) PMID:14745961; 5 more
- Hakai (hakai): (embryonic stage 11, RNA in situ) PMID:19682089; (embryonic stage 14, RNA in situ) PMID:19682089; 5 more
- mesh (mesh): (embryonic stage 12, immunohistochemistry) PMID:22854041
- pont (pontin): (embryonic stage 12, RNA in situ) PMID:11080158; (embryonic stage 10, RNA in situ) PMID:11080158; 10 more
- rept (reptin): (embryonic stage 11, RNA in situ) PMID:11080158; (embryonic stage 17, immunohistochemistry) PMID:11080158; 10 more

Structure: endodermal derivative
Any anatomical entity (FBbt:10000000) that develops from some endoderm (FBbt:00000125).
Identifier: FBbt:00025994
Parent terms: is a germ layer derivative
Child terms with annotated genes: posterior endoderm derivative (1323); anterior endoderm derivative (1359)
